Organism: Homo sapiens
Source: Harmonizome dataset GeneSigDB Published Gene Signatures
Set type: PubMedID
Association: gene-PubMedID associations by PubMedID of publication reporting gene signature
Measurement: association by data aggregation

Genes (18):
CD1D CD207 CD36 CD81 CD86 CST3 CXCL9 CXCR3 ID2 IL12B IL15 IRF8 ITGAE LY75 NOTCH4 PPT1 TLR3 XCR1

Gene list: 20679228-TableS3
Study: PMID:20679228
Link: http://genesigdb.org/genesigdb/signaturedetail.jsp?signatureId=20679228-TableS3
